positive regulation of lyase activity
Mus musculus, Gene Ontology annotations

Any process that activates or increases the frequency, rate or extent of lyase activity, the catalysis of the cleavage of C-C, C-O, C-N and other bonds by other means than by hydrolysis or oxidation, or conversely adding a group to a double bond.

Identifier: GO:0051349
Synonyms: lyase activator; up regulation of lyase activity; up-regulation of lyase activity; upregulation of lyase activity
Parent terms: is a positive regulation of catalytic activity
Child terms with annotated genes: positive regulation of guanylate cyclase activity (2); positive regulation of adenylate cyclase activity (22)
Aspect: biological process
Evidence codes: ISO sequence orthology

Genes annotated directly (1):
- Fxn (frataxin): involved in, ISO

Further genes annotated to more specific terms (24):
Acr Adcy1 Adcy2 Adcy3 Adcy4 Adcy7 Adcyap1 Adora2b Adrb1 Akap5 Cacna1c Cacna1d Calca Drd1 Ghrhr Gnal Guca1a Hpca Lhcgr Nf1 Orai1 Stim1 Timp2 Vipr2
